Organism: Homo sapiens
Source: Harmonizome dataset Kinase Library Serine Threonine Kinome Atlas
Set type: kinase
Association: substrate-kinase associations from high-thorughput phosphoproteomics data
Measurement: protein phosphorylation by PSPA

Genes (100):
- ZNF264 (zinc finger protein 264)
- FLII (FLII actin remodeling protein)
- WNK1 (WNK lysine deficient protein kinase 1)
- CHGB (chromogranin B)
- NCBP1 (nuclear cap binding protein subunit 1)
- HECTD1 (HECT domain E3 ubiquitin protein ligase 1)
- TTN (titin)
- SAP30L (SAP30 like)
- ZNF805 (zinc finger protein 805)
- KRCC1 (lysine rich coiled-coil 1)
- MFF (mitochondrial fission factor)
- VAMP8 (vesicle associated membrane protein 8)
- ARHGEF11 (Rho guanine nucleotide exchange factor 11)
- KATNIP (katanin interacting protein)
- IKZF1 (IKAROS family zinc finger 1)
- IKZF3 (IKAROS family zinc finger 3)
- BEGAIN (brain enriched guanylate kinase associated)
- MYO1F (myosin IF)
- CHD4 (chromodomain helicase DNA binding protein 4)
- TPX2 (TPX2 microtubule nucleation factor)
- BRCA1 (BRCA1 DNA repair associated)
- LATS1 (large tumor suppressor kinase 1)
- CIC (capicua transcriptional repressor)
- ATF7 (activating transcription factor 7)
- RTN4 (reticulon 4)
- ZNF668 (zinc finger protein 668)
- RECQL4 (RecQ like helicase 4)
- ZNF460 (zinc finger protein 460)
- LAP3 (leucine aminopeptidase 3)
- ATF7IP (activating transcription factor 7 interacting protein)
- MYO18A (myosin XVIIIA)
- MVB12B (multivesicular body subunit 12B)
- GPSM1 (G protein signaling modulator 1)
- HSH2D (hematopoietic SH2 domain containing)
- FRMD4A (FERM domain containing 4A)
- AP1AR (adaptor related protein complex 1 associated regulatory protein)
- PRR11 (proline rich 11)
- CCNT1 (cyclin T1)
- ZNF574 (zinc finger protein 574)
- CTR9 (CTR9 component of Paf1/RNA polymerase II complex)
- SUPT6H (SPT6 homolog, histone chaperone and transcription elongation factor)
- HMGXB4 (HMG-box containing 4)
- AKT1S1 (AKT1 substrate 1)
- ZNF587 (zinc finger protein 587)
- MICAL3 (microtubule associated monooxygenase, calponin and LIM domain containing 3)
- MPRIP (myosin phosphatase Rho interacting protein)
- AFDN (afadin, adherens junction formation factor)
- WASHC2C (WASH complex subunit 2C)
- WASHC2A (WASH complex subunit 2A)
- EIF4B (eukaryotic translation initiation factor 4B)
- NSRP1 (nuclear speckle splicing regulatory protein 1)
- EPB41L4A (erythrocyte membrane protein band 4.1 like 4A)
- DENND4A (DENN domain containing 4A)
- BRD4 (bromodomain containing 4)
- DNAJB14 (DnaJ heat shock protein family (Hsp40) member B14)
- SRRM2 (serine/arginine repetitive matrix 2)
- ARHGAP23 (Rho GTPase activating protein 23)
- ARHGAP21 (Rho GTPase activating protein 21)
- GTF2F1 (general transcription factor IIF subunit 1)
- LRRC41 (leucine rich repeat containing 41)
- PIANP (PILR alpha associated neural protein)
- TBC1D15 (TBC1 domain family member 15)
- KLF2 (KLF transcription factor 2)
- KLF4 (KLF transcription factor 4)
- DDIT4 (DNA damage inducible transcript 4)
- MPHOSPH8 (M-phase phosphoprotein 8)
- MARK2 (microtubule affinity regulating kinase 2)
- NUMBL (NUMB like endocytic adaptor protein)
- MLXIPL (MLX interacting protein like)
- HNRNPL (heterogeneous nuclear ribonucleoprotein L)
- ZNF143 (zinc finger protein 143)
- DVL3 (dishevelled segment polarity protein 3)
- PAXBP1 (PAX3 and PAX7 binding protein 1)
- ZNF622 (zinc finger protein 622)
- SUFU (SUFU negative regulator of hedgehog signaling)
- PDGFRB (platelet derived growth factor receptor beta)
- IRX2 (iroquois homeobox 2)
- MDN1 (midasin AAA ATPase 1)
- PRPF19 (pre-mRNA processing factor 19)
- POLR1A (RNA polymerase I subunit A)
- MAST1 (microtubule associated serine/threonine kinase 1)
- FAM161A (FAM161 centrosomal protein A)
- TOP2A (DNA topoisomerase II alpha)
- NKD2 (NKD inhibitor of Wnt signaling pathway 2)
- DHX34 (DExH-box helicase 34)
- HIRIP3 (HIRA interacting protein 3)
- NELFA (negative elongation factor complex member A)
- ZFC3H1 (zinc finger C3H1-type containing)
- NUMB (NUMB endocytic adaptor protein)
- KANK3 (KN motif and ankyrin repeat domains 3)
- SH2D3A (SH2 domain containing 3A)
- ARHGEF6 (Rac/Cdc42 guanine nucleotide exchange factor 6)
- IRF2BP2 (interferon regulatory factor 2 binding protein 2)
- CECR2 (CECR2 histone acetyl-lysine reader)
- DISP2 (dispatched RND transporter family member 2)
- RBM12B (RNA binding motif protein 12B)
- ZNF316 (zinc finger protein 316)
- ZNF318 (zinc finger protein 318)
- KIF1C (kinesin family member 1C)
- BIVM (basic, immunoglobulin-like variable motif containing)

Set: PASK
PAS domain containing serine/threonine kinase. This gene encodes a member of the serine/threonine kinase family that contains two PAS domains. Expression of this gene is regulated by glucose, and the encoded protein plays a role in the regulation of insulin gene expression. Downregulation of this gene may play a role in type 2 diabetes. Alternatively spliced transcript variants encoding multiple isoforms have been observed for this gene. [provided by RefSeq, Nov 2011] (NCBI Entrez Gene Database, 23178)
